Set: central nervous system projection neuron axonogenesis (GO:0021952)
Species: Danio rerio
Database: FishEnrichr library GO Biological Process 2018
Set type: genes annotated to a Gene Ontology biological process

Genes (15):
- coro1a (coronin 1A)
- dcc (DCC netrin 1 receptor)
- emx3 (empty spiracles homeobox 3)
- kctd13 (potassium channel tetramerization domain containing 13)
- kif22 (kinesin family member 22)
- kifbp (kinesin family binding protein)
- mapk3 (mitogen-activated protein kinase 3)
- ncam1a (neural cell adhesion molecule 1a)
- ntn1a (netrin 1a)
- ntn1b (netrin 1b)
- ppp4ca (protein phosphatase 4, catalytic subunit a)
- robo2 (roundabout, axon guidance receptor, homolog 2 (Drosophila))
- slit2 (slit homolog 2 (Drosophila))
- slit3 (slit homolog 3 (Drosophila))
- tlcd3ba (TLC domain containing 3Ba)
